PLOD1
Homo sapiens, Harmonizome dataset Pathway Commons Protein-Protein Interactions

procollagen-lysine, 2-oxoglutarate 5-dioxygenase 1. Lysyl hydroxylase is a membrane-bound homodimeric protein localized to the cisternae of the endoplasmic reticulum. The enzyme (cofactors iron and ascorbate) catalyzes the hydroxylation of lysyl residues in collagen-like peptides. The resultant hydroxylysyl groups are attachment sites for carbohydrates in collagen and thus are critical for the stability of intermolecular crosslinks. Some patients with Ehlers-Danlos syndrome type VI have deficiencies in lysyl hydroxylase activity. [provided by RefSeq, Jul 2008] (NCBI Entrez Gene Database, 5351)

Link: http://www.ncbi.nlm.nih.gov/gene/5351
Set type: interacting protein
Association: protein-protein associations from low-throughput or high-throughput protein-protein interaction data
Measurement: association by data aggregation

Genes (1431):
A2M, AAK1, AAMP, AARS1, ABCD1, ABCF1, ABHD10, ABT1, ACACA, ACACB, ACADM, ACAT1, ACLY, ACOT8, ACOT9, ACOX1, ACP2, ACTA2, ACTB, ACTBL2, ACTG1, ACTG2, ACTN1, ACTN2, ACTN3,
ACTN4, ADGRE5, ADK, ADNP, AFDN, AFG3L2, AGL, AGO1, AGO2, AGO3, AGPAT5, AHCY, AHNAK, AHSA1, AIFM1, AIMP1, AIMP2, AKAP8, ALAD, ALB, ALDH18A1, ALDH1B1, ALDH1L2, ALDH2, ALDH3A2,
ALDH9A1, ALDOA, ALDOC, ALYREF, AMOTL1, AMPD1, ANAPC1, ANAPC5, ANK2, ANKFY1, ANXA1, ANXA2, ANXA4, ANXA5, ANXA7, AP1B1, AP2A1, AP2B1, AP3B1, APEH, APEX1, API5, APMAP, APOBEC3B, ARF1,
ARG1, ARHGAP4, ARHGEF2, ARHGEF7, ARRB1, ASAH1, ASF1A, ASPH, ATAD1, ATAD3A, ATAD3C, ATG16L1, ATG3, ATG4A, ATG4B, ATG7, ATL3, ATP1A1, ATP1A2, ATP1A3, ATP1A4, ATP1B3, ATP2A1, ATP2A2, ATP2A3,
ATP2B1, ATP2B2, ATP2B3, ATP2B4, ATP4A, ATP5F1A, ATP5F1B, ATP5F1C, ATP5MG, ATP5PO, ATP6AP1, ATP6V1A, ATP6V1B2, ATP6V1G2, ATP6V1H, ATXN10, AZGP1, BABAM2, BAG4, BAG6, BCAS2, BCKDHA, BCL2L2-PABPN1, BEND3, BEND5,
BRIX1, BSG, BTD, BTF3, BTN2A1, BUB3, BYSL, BZW2, C18orf32, C1QBP, C8orf33, CAD, CALM1, CALML5, CALR, CAMK2D, CAND1, CAND2, CANX, CAP1, CAPN2, CAPRIN1, CAPZA1, CAPZB, CARD9,
CARM1, CARS1, CAT, CBR3, CBS, CCAR1, CCDC124, CCT2, CCT3, CCT4, CCT5, CCT6A, CCT7, CCT8, CD109, CD276, CD36, CD44, CDC37, CDC5L, CDCA3, CDK4, CDSN, CFL1, CHAMP1,
CHCHD1, CHD4, CHI3L1, CHTOP, CIAO2B, CIRBP, CIZ1, CKAP4, CKAP5, CKB, CKMT1A, CLGN, CLIC1, CLINT1, CLN5, CLPB, CLPTM1, CLTC, CLTCL1, CLU, CMBL, CNN3, CNOT1, CNOT10, CNOT11,
CNOT3, CNP, COA6, COL10A1, COL11A1, COL11A2, COL12A1, COL13A1, COL14A1, COL15A1, COL16A1, COL17A1, COL18A1, COL19A1, COL1A1, COL1A2, COL20A1, COL21A1, COL22A1, COL23A1, COL24A1, COL25A1, COL26A1, COL27A1, COL28A1,
COL2A1, COL3A1, COL4A1, COL4A2, COL4A3, COL4A4, COL4A5, COL4A6, COL5A1, COL5A2, COL5A3, COL6A1, COL6A2, COL6A3, COL7A1, COL8A1, COL8A2, COL9A1, COL9A2, COL9A3, COLGALT1, COPA, COPB1, COPB2, COPE,
COPG1, COPG2, COPS5, CORO7, COXFA4, CPM, CPS1, CPSF1, CPSF2, CPSF6, CPSF7, CPT1A, CPVL, CRKL, CRTAP, CSDE1, CSE1L, CSNK2A1, CSNK2A2, CSNK2B, CSTA, CSTB, CSTF3, CTPS1, CTPS2,
CTSA, CTSD, CUL1, CUL2, CUL3, CUL4A, CUL4B, CUL5, CUL7, CWC22, CWF19L1, CYFIP1, CYFIP2, CYP2C8, CYP4Z2P, CYRIA, CYRIB, DAP3, DARS1, DAZAP1, DBR1, DCAF7, DCD, DCTN2, DCUN1D1,
DDB1, DDOST, DDX1, DDX17, DDX18, DDX20, DDX21, DDX24, DDX27, DDX39B, DDX3X, DDX46, DDX47, DDX5, DDX54, DDX55, DDX6, DENND3, DGAT2L7P, DHCR24, DHCR7, DHRS2, DHX15, DHX16, DHX30,
DHX36, DHX38, DHX57, DHX8, DHX9, DKC1, DLAT, DLD, DLST, DNAAF4, DNAJA1, DNAJA2, DNAJB1, DNAJC10, DNAJC7, DNAJC9, DNASE2, DNM1, DNM1L, DNM2, DNM3, DOCK7, DOCK8, DOK1, DOK7,
DPF2, DPP7, DPY30, DPYSL2, DRG1, DSC2, DSG1, DSG4, DSP, DUS3L, DUT, DYNC1H1, DYNC1I2, DYNC1LI1, DYNC1LI2, DYNLL1, EBNA1BP2, ECE1, ECH1, ECPAS, EEF1A1, EEF1A2, EEF1B2, EEF1D, EEF1G,
EEF2, EFTUD2, EHHADH, EIF2AK2, EIF2S1, EIF2S2, EIF2S3, EIF3A, EIF3B, EIF3C, EIF3D, EIF3F, EIF3H, EIF3L, EIF4A1, EIF4A2, EIF4B, EIF4E, EIF4G1, EIF4G3, EIF4H, EIF5A, EIF5A2, EIF5B, EIF6,
ELAVL1, ELMO2, EMC1, EMD, EMG1, EML4, ENO1, ENO2, EPDR1, EPPK1, EPRS1, ERGIC3, ERH, ERLIN1, ERLIN2, ERO1A, ERP29, ESF1, ESYT1, ESYT2, EWSR1, EXOC5, EXOSC1, EXOSC10, EXOSC2,
EXOSC3, EXOSC4, EXOSC9, EYS, EZR, F7, F8, FAF2, FAM107B, FAM91A1, FAR1, FARP1, FASN, FASTKD2, FAU, FBL, FBN1, FBXL16, FBXO6, FDFT1, FEN1, FKBP10, FKBP8, FKBP9, FLCN,
FLG2, FLNA, FLNB, FLNC, FN1, FNIP1, FOLR1, FOXK1, FOXK2, FTO, FTSJ3, FUBP1, FUS, FXR1, FYCO1, G3BP1, G3BP2, GAA, GABARAP, GABARAPL1, GABARAPL2, GALK1, GANAB, GAPDH, GAR1,
GARS1, GART, GATAD2B, GBA1, GEMIN5, GFAP, GFPT1, GFPT2, GIGYF1, GLA, GLB1, GLMP, GM2A, GMDS, GMPPA, GMPS, GNA12, GNA13, GNAI2, GNAI3, GNAL, GNAO1, GNAS, GNAT3, GNL3,
GNS, GPC4, GPC6, GPI, GPKOW, GRB2, GRK2, GRK3, GRSF1, GRWD1, GSN, GSTP1, GTF2I, GTF3C3, GTPBP1, GTPBP10, GTPBP4, GUCY2F, GUF1, GUSB, GYG1, GYS1, H1-0, H1-10, H1-2,
H1-3, H2AC4, H2AX, H2AZ2, H2BC13, H2BC21, H3-3A, H3C2, H4C6, HACD3, HADHA, HADHB, HARS1, HAT1, HDDC2, HDLBP, HEATR1, HEATR3, HEXA, HEXIM1, HEXIM2, HIBCH, HKDC1, HLA-B, HMGB1,
HMGB2, HMGB3, HNF4A, HNRNPA0, HNRNPA1, HNRNPA2B1, HNRNPA3, HNRNPAB, HNRNPC, HNRNPCL1, HNRNPD, HNRNPDL, HNRNPF, HNRNPH1, HNRNPH2, HNRNPH3, HNRNPK, HNRNPL, HNRNPLL, HNRNPM, HNRNPR, HNRNPU, HNRNPUL1, HNRNPUL2, HP1BP3,
HPRT1, HS2ST1, HSD17B10, HSD17B4, HSDL2, HSP90AA1, HSP90AA2P, HSP90AA4P, HSP90AB1, HSP90AB2P, HSP90AB4P, HSP90B1, HSPA13, HSPA1B, HSPA1L, HSPA4, HSPA4L, HSPA5, HSPA6, HSPA7, HSPA8, HSPA9, HSPB1, HSPD1, HSPE1,
HSPH1, HYOU1, IARS1, IDH1, IDH2, IGF2BP1, IGF2BP2, IGF2BP3, IGF2R, IGHG2, IGHM, IGKV1-5, IK, IKBIP, IKBKB, IKBKG, ILF2, ILF3, ILKAP, IMMT, IMP3, IMPDH2, INTS12, IPO4, IPO5,
IPO7, IPO8, IPO9, IQCB1, IQGAP2, IQSEC1, IRF2BPL, IRGQ, IRS4, ISG15, ITGA3, ITGA5, ITGAV, ITGB1, ITGB2, JUP, KARS1, KBTBD6, KCNH2, KCTD12, KEAP1, KHDRBS1, KHSRP, KIAA1671, KIF14,
KIF5A, KIF5B, KIF5C, KIFC1, KLC1, KLHL12, KPNA2, KPNB1, KRT1, KRT10, KRT13, KRT14, KRT16, KRT17, KRT2, KRT24, KRT27, KRT3, KRT31, KRT33B, KRT35, KRT4, KRT5, KRT6A, KRT6B,
KRT6C, KRT71, KRT75, KRT76, KRT77, KRT78, KRT80, KRT82, KRT85, KRT9, KTN1, KYAT3, L1CAM, LAMA5, LAMC1, LAMP1, LAMP2, LANCL1, LARP1, LARS1, LATS2, LBR, LCP1, LDHA, LDHB,
LETM1, LETM2, LGALS3BP, LGALS7B, LGMN, LIN7A, LLGL1, LMAN2, LMNA, LNPEP, LNX2, LONP1, LPCAT1, LPCAT2, LRPPRC, LRRC15, LRRC47, LRRC59, LRRC8C, LSM14A, LSM2, LTV1, LUC7L, LUC7L2, LUC7L3,
LYAR, M6PR, MAN2B1, MAP1A, MAP1B, MAP1LC3A, MAP1S, MAP3K3, MAP4, MAP7D1, MAPK1, MARCKS, MARS1, MAT2A, MATR3, MCCC2, MCM2, MCM3, MCM4, MCM5, MCM6, MDH2, ME2, MICU1, MIF,
MOB1A, MOGS, MOV10, MPDZ, MPHOSPH10, MPP2, MRPL15, MRPL38, MRPS11, MRPS12, MRPS14, MRPS22, MSH2, MSH6, MSI2, MSN, MTA2, MTAP, MTHFD1, MTHFD1L, MTPN, MTREX, MYBBP1A, MYCBP2, MYH9,
MYL6, MYO1B, MYO1E, MYO1F, NACA, NAP1L1, NAP1L4, NARS1, NAXE, NBR1, NCAPG, NCBP1, NCBP2, NCDN, NCEH1, NCKAP1L, NCOA5, NCOA7, NCSTN, NDUFS1, NEDD4, NEDD8, NEK1, NEK9, NELFA,
NELFB, NELFCD, NFKB1, NIBAN1, NIF3L1, NIP7, NIPSNAP1, NIPSNAP2, NKRF, NME1, NME2, NMT1, NOC3L, NOC4L, NOLC1, NOM1, NOMO1, NONO, NOP2, NOP9, NPC1, NPM1, NRDC, NSF, NSMAF,
NSUN2, NUCLEOLIN, NUDT1, NUDT16L1, NUDT21, NUP210, NUP214, NUP88, NXF1, OAT, OGDH, OGDHL, OLA1, OPLAH, OTULINL, P3H1, P4HA1, P4HA2, P4HB, P4HTM, PABPC1, PABPC3, PABPC4, PABPN1, PACS1,
PAICS, PAIP2, PALS1, PARD3, PARP1, PATJ, PCBD1, PCBP1, PCBP2, PCMT1, PCNA, PCYOX1, PDCD6, PDCD6IP, PDHA1, PDHB, PDIA3, PDIA4, PDIA6, PDXK, PEBP1, PECR, PEF1, PEG10, PEG3,
PFKL, PFKP, PFN1, PFN2, PGAM2, PGAM5, PGD, PGK1, PHB1, PHB2, PHGDH, PIGR, PIGS, PIGT, PIP, PIP4K2A, PKM, PKP1, PLA2G15, PLAA, PLEC, PLIN3, PLK1, PLOD2, PLOD3,
PLRG1, PLS1, PLS3, PLXNB2, PNMA2, PODXL2, POF1B, POFUT1, POFUT2, POFUT4, POLD1, POLR1A, POLR1C, POLR2A, POLR2B, POLR2C, POLR2E, POLR3A, POLR3C, POLR3D, POLRMT, POP1, POP5, PPA1, PPA2,
PPIA, PPP1CA, PPP1CB, PPP1CC, PPP1R10, PPP2CA, PPP2CB, PPP2R1A, PPP2R2A, PPP2R2B, PPP3CB, PPT1, PRDX1, PRDX2, PRDX3, PRDX4, PRDX6, PRH2, PRKAA1, PRKACA, PRKACB, PRKAG1, PRKAR2A, PRKCD, PRKCI,
PRKCSH, PRKCZ, PRKDC, PRMT1, PRMT5, PRP4K, PRPF19, PRPF38B, PRPF39, PRPF6, PRPF8, PRPH, PRR4, PRRC2C, PSAP, PSMA6, PSMB1, PSMB2, PSMB3, PSMB4, PSMB5, PSMC3, PSMC4, PSMC5, PSMC6,
PSMD1, PSMD11, PSMD12, PSMD13, PSMD14, PSMD2, PSMD3, PSMD6, PSMD7, PSME3, PSPC1, PTBP1, PTGES2, PTK2B, PTPN13, PUF60, PURA, PUS1, PUS7, PWP1, PWP2, PYGL, QARS, QPCT, RAB11B,
RAB11FIP5, RAB15, RAB1A, RAB33B, RAB39A, RAB3GAP2, RAB7A, RAE1, RALY, RANBP2, RANBP6, RARS1, RASSF1, RASSF5, RBBP4, RBBP6, RBM10, RBM12B, RBM14, RBM15, RBM15B, RBM22, RBM28, RBM3, RBM34,
RBM39, RBM42, RBM4B, RBMX, RBMXL2, RCBTB1, RCC1, RCC2, RCN2, RDX, RFC1, RFC2, RFC4, RFC5, RMDN1, RNF168, RNF169, RNF4, RNH1, RNMT, RNPEP, RNPS1, RO60, RPA2, RPF2,
RPL10, RPL10A, RPL10L, RPL11, RPL12, RPL13, RPL13A, RPL14, RPL15, RPL17, RPL18, RPL18A, RPL19, RPL21, RPL22, RPL23, RPL23A, RPL24, RPL26, RPL26L1, RPL27, RPL27A, RPL28, RPL3, RPL30,
RPL31, RPL34, RPL35, RPL35A, RPL36, RPL37A, RPL38, RPL4, RPL5, RPL6, RPL7, RPL7A, RPL7L1, RPL8, RPLP0, RPLP1, RPLP2, RPN1, RPN2, RPP30, RPS10, RPS11, RPS12, RPS13, RPS14,
RPS15A, RPS16, RPS17, RPS18, RPS19, RPS2, RPS20, RPS23, RPS24, RPS25, RPS26, RPS28, RPS29, RPS3, RPS3A, RPS4X, RPS4Y1, RPS5, RPS6, RPS6KA1, RPS6KA2, RPS6KA3, RPS7, RPS8, RPS9,
RPTN, RRM1, RRP1, RRP12, RRS1, RSL1D1, RTCB, RTRAF, RUVBL1, RUVBL2, S100A11, S100A16, S100A4, S100A8, S100A9, SAFB, SAFB2, SAMHD1, SART1, SART3, SCAF4, SCAMP3, SCARB1, SCARB2, SCCPDH,
SCFD2, SCYL1, SDHA, SDHB, SEC23A, SEC23B, SEC24A, SEC24B, SEC24C, SEC61A1, SEC63, SEL1L, SERBP1, SERPINA1, SERPINB13, SERPINB2, SERPINB3, SERPINB4, SERPINB8, SERPINH1, SET, SETD3, SF3A1, SF3A3, SF3B1,
SF3B2, SF3B3, SF3B4, SF3B5, SFN, SFPQ, SFXN3, SGPL1, SGSH, SH3BP1, SIAE, SIN3A, SIRT7, SKIC8, SKP1, SKP2, SLC1A5, SLC25A12, SLC25A13, SLC25A24, SLC25A3, SLC25A5, SLC25A6, SLC30A7, SLC3A2,
SLC7A5, SLIRP, SLK, SMARCA4, SMARCB1, SMARCC1, SMARCC2, SMC1A, SMU1, SND1, SNRNP200, SNRNP27, SNRNP70, SNRPA, SNRPB, SNRPB2, SNRPC, SNRPD1, SNRPD2, SNRPD3, SNRPE, SNRPF, SNRPG, SOD2, SPATS2L,
SPTAN1, SPTBN1, SQOR, SQSTM1, SRP14, SRP9, SRPRA, SRPX, SRRM2, SRRT, SRSF1, SRSF10, SRSF11, SRSF2, SRSF3, SRSF4, SRSF5, SRSF6, SRSF7, SRSF9, SSB, SSBP1, SSR1, SSR4, SSRP1,
STAT3, STBD1, STIP1, STK3, STK4, STOM, STRAP, STRBP, STT3A, STT3B, STXBP2, STXBP4, SUB1, SUCLA2, SUMF1, SUMF2, SUMO1, SUMO2, SUN2, SUPT16H, SUPV3L1, SURF4, SYNCRIP, TAF15, TAGLN2,
TARDBP, TARS1, TBC1D15, TBC1D2B, TCP1, TECR, TEFM, TENM3, TERF1, TERF2, TEX10, TF, TFAM, TFB2M, TFG, TFPI, TFRC, TGM1, TGM3, THOC6, TIA1, TIAL1, TIMM50, TJP1, TJP2,
TKT, TMC1, TMED10, TMEM160, TMEM214, TMPO, TMX3, TNPO1, TNPO2, TNRC6B, TOP1, TOR1A, TOR1B, TOX4, TPBG, TPI1, TPP1, TPR, TRA2A, TRAP1, TREML2, TRIM21, TRIM28, TRIM41, TRIM45,
TRIP13, TRMT112, TRMT2A, TRMT6, TRMT61A, TSLIG3A, TSLIG3B, TSN, TSPEAR, TSR1, TSR2, TTBK2, TUBA1C, TUBA3C, TUBA4A, TUBAL3, TUBB, TUBB1, TUBB2A, TUBB3, TUBB4A, TUBB4B, TUBB6, TUBB8, TUFM,
TUT4, TXN, TXNDC12, TXNDC15, TXNDC5, TYSND1, U2AF1, U2AF2, U2SURP, UBA1, UBA2, UBA5, UBA52, UBA7, UBAP2L, UBC, UBE2L3, UBE3C, UNC45A, UNC80, UQCRC2, USP10, USP15, USP39, USP4,
USP7, USP9X, UTRN, VARS1, VARS2, VAT1, VCP, VDAC2, VIM, VPS35, VPS37C, VSIG8, VTN, WASHC5, WBP2, WDFY3, WDR11, WDR45B, WDR5, WDR62, WDR77, XPO1, XPO4, XPO7, XPOT,
XRCC4, XRCC5, XRCC6, XRN2, YAE1, YBX1, YBX3, YLPM1, YTHDC2, YTHDF2, YWHAB, YWHAE, YWHAG, YWHAH, YWHAQ, YWHAZ, ZBTB33, ZC3H11A, ZC3H15, ZC3H4, ZC3HAV1, ZC3HAV1L, ZCCHC8, ZFP36, ZMPSTE24,
ZNF326, ZNF510, ZNF638, ZNF787, ZNHIT6, ZWILCH
